AMD2 (Saccharomyces cerevisiae): relations recorded in curated interaction databases

AMD2 interacts with CCR4 (BioGRID) [PMID 29158339]; NAB2 (BioGRID) [PMID 19840948].